Organism: Homo sapiens
Source: DoRothEA, low-confidence levels D and E
Confidence scale: A (highest, curated) to E (lowest, predicted from motifs or co-expression)

Confidence E, positive mode of regulation (823):
AARS2, ABCG1, ABHD1, ABI1, ABI2, ABLIM2, ACO2, ACSS1, ACTL6A, ACTL7B, ACTR6, ACVR2B, ADAMTS10, ADAMTS13, ADARB1, ADGRE1, AFTPH, AGT, AHCY, AIDA, AIFM2, AIRIM, AKAP10, AKNA, AKT1,
ALDH3B1, ALG10B, ALKBH1, ALKBH8, ALPL, AMBP, AMPD2, ANGPTL8, ANKRD49, ANKS6, AP1S2, AP4M1, APCDD1, APPBP2, AQP12A, AQP12B, ARB2A, ARHGAP45, ARHGEF16, ARHGEF2, ARHGEF4, ARL13B, ARL14EP, ARMC10, ARMC3,
ASB7, ASIC4, ASNSD1, ATF1, ATF2, ATG12, ATG4C, ATG5, ATP10A, ATP2B2, ATXN7L3B, B3GNT3, BAG4, BBS10, BBS12, BBS7, BCKDK, BET1, BICRA, BIRC2, BLOC1S5, BMAL1, BMI1, BRD7, BRMS1,
BROX, BUB3, BUD13, C19orf53, C21orf140, C21orf91, C2CD5, C5orf24, C7orf25, CACNA1E, CALB2, CALHM1, CAMK2B, CAPS, CASP3, CASP8AP2, CASR, CASTOR3P, CCDC106, CCDC112, CCDC127, CCDC157, CCDC9B, CCND3, CCP110,
CCSAP, CD164, CD300E, CDC20B, CDC23, CDC40, CDHR5, CDK13, CDKN2AIP, CEACAM8, CEBPZOS, CENPN, CENPS, CENPS-CORT, CEP120, CEP250, CEP350, CEP97, CEPT1, CFAP61, CFP, CGGBP1, CGRRF1, CHRDL2, CHURC1-FNTB,
CILK1, CITED4, CLEC17A, CLIC5, CLN5, CNOT1, CNOT7, CNPPD1, COA5, COIL, COL20A1, COMMD10, COMMD2, CPNE6, CRBN, CREB1, CREB5, CRYBA1, CSNK1G3, CSRNP2, CTCF, CTDSP1, CTNND2, CUL4B, CUL5,
CWC22, CWF19L2, CYP26C1, CYRIB, CYSLTR2, CYTH2, DAW1, DCAF17, DCP2, DDX17, DEK, DENND1A, DESI2, DGAT2L6, DHCR24, DMKN, DNAH14, DNAJB14, DNAJC9, DNM1, DOCK6, DPH6, DPY19L4, DSCAML1, DSE,
DTNB, DTWD1, DTX1, DUSP7, DXO, DYM, ECHS1, EED, EFCAB11, EIF1AD, EIF2AK2, EIF2D, EIF4A2, ELMO2, EPC1, EPDR1, EPHA7, EPS15, ESCO1, ESYT3, EVI2A, EVI5, FAAP100, FAM110A, FAM149A,
FAM193A, FAM193B, FAM199X, FAM220A, FAM221B, FAM8A1, FBXO30, FBXO47, FER, FGF21, FGFR1OP2, FHL1, FIGN, FNBP1, FNTA, FOXJ1, FOXP4, FPGT, FRMD4B, FSAF1, FUT1, GABPA, GALE, GALNT10, GATAD1,
GCK, GCNT2, GDF5, GDPD5, GGT1, GGTLC1, GGTLC2, GIN1, GLS, GNA12, GNAQ, GNG2, GNPDA2, GOLGA4, GOLGA7, GOLM2, GOPC, GPALPP1, GPI, GPR161, GPR180, GRAMD4, GREB1, GSE1, GSS,
GTF2H1, GXYLT1, GXYLT2, HAUS6, HAVCR2, HCFC2, HELQ, HEMK2, HERPUD2, HIRIP3, HMGB1, HMGCS2, HNRNPUL2, HOOK1, HPS3, HS6ST1, HSD3B7, HSF2, HSPB7, HTR3D, ICE1, ICE2, ICMT, IFT122, IFT54,
IFT70B, IGIP, IGSF23, IL10, IL16, IL1RAP, ILDR1, INIP, INTS13, INTS8, IRAK2, ITGA11, ITGB2, IZUMO4, JDP2, JUP, KANSL1L, KANSL2, KAT14, KCNJ5, KCNMA1, KCTD12, KCTD2, KCTD6, KIAA0753,
KIF3A, KIN, KIZ, KLB, KLC3, KLF7, KLHL21, KLHL7, KLHL9, KLK1, KLK11, KLK6, KMT5B, KRABD3, KRCC1, KRIT1, KRT33B, L3MBTL1, LAD1, LAMTOR3, LAPTM5, LARP4, LATS1, LCA5, LCE1D,
LCN9, LCORL, LDHAL6A, LDHD, LEMD2, LFNG, LHFPL4, LIMCH1, LINS1, LIPC, LMO4, LRCH3, LRCOL1, LRP6, LRRK1, LSM14A, LYZL1, MAGEF1, MAP3K7, MAPK8IP2, MARCHF9, MAT2B, MBOAT7, MCM7, MDFIC,
MEAK7, MED17, MED28, MEST, METTL13, METTL14, METTL18, METTL4, MFF, MGA, MGAT3, MGAT5B, MIB2, MIER1, MIER3, MINDY3, MIS12, MITD1, MLH3, MOB3A, MOSMO, MPHOSPH8, MPP3, MPZL2, MRC2,
MRFAP1L1, MRPL32, MRPL35, MRPL38, MRPL50, MRPS14, MRPS23, MSANTD1, MSANTD4, MSH6, MSL2, MTAP, MTERF1, MTERF3, MTNAP1, MTO1, MTRF1L, MTRFR, MTX3, MUC1, MUC4, MXI1, MYBBP1A, MYH7, MYH9,
MYO15A, MYOC, NAA30, NADK, NAE1, NALCN, NANOS1, NAPEPLD, NBPF3, NCCRP1, NCK1, NCOA1, NEDD1, NEK6, NEURL1B, NEUROD2, NFAM1, NFASC, NFE2L1, NFYB, NIPBL, NKAP, NKAPD1, NLK, NOL12,
NOL8, NOP56, NR5A1, NSD3, NUDT21, NUP160, OBI1, ODAD3, OR10V1, ORC4, ORMDL3, OSTC, P2RY6, PABIR1, PABPC5, PACSIN2, PAFAH1B1, PANX3, PAPOLG, PAQR3, PARP14, PARP16, PARP8, PCID2, PCLAF,
PCM1, PCMTD1, PCNP, PDCD7, PDCL3, PDE4D, PDIA6, PDS5B, PEX5, PFDN4, PHACTR3, PHETA1, PHF5A, PHLDB1, PHYKPL, PIGK, PIP4K2B, PIP5KL1, PKNOX2, PLA2G2E, PLAAT1, PLAGL1, PLEKHA3, PNPLA7, PNRC2,
POGK, POLR2M, PPM1D, PPM1F, PPP1CC, PPP3CB, PPP4R3B, PRF1, PRIMPOL, PRKAB1, PROKR2, PRP4K, PRPF38A, PRR15, PRSS16, PRSS21, PRSS41, PSG1, PSG11, PSG2, PSG3, PSG4, PSG5, PSG7, PSG8,
PSG9, PSIP1, PSMA2, PTAR1, PTK6, PTPRE, PUM2, PURA, PURB, PWWP2A, PYGO1, QTRT1, RAB11FIP2, RAB14, RAB22A, RAB23, RAB26, RAB28, RAB5C, RAC2, RAD1, RAD17, RAI1, RBBP4, RBM18,
RBM22, RBM26, RBM48, RCAN3, RCC1, RDH14, RESF1, RETREG2, REV3L, REX1BD, RFXAP, RGMA, RGS10, RIC8B, RNF11, RNF14, RNF146, RNF38, ROPN1, RPAP3, RPS19, RPS6KB2, RPS6KC1, RRP8, RSBN1,
RSBN1L, RSPH6A, RUNX1, RYK, S100A16, SACM1L, SAMTOR, SAP30L, SASS6, SAXO6, SAYSD1, SCAMP1, SCRIB, SEC13, SEC22A, SEPTIN1, SEPTIN4, SEPTIN7, SERINC5, SETD6, SFXN1, SGCA, SGF29, SH3TC1, SIGIRR,
SIRT1, SLC16A11, SLC24A3, SLC25A28, SLC25A30, SLC27A5, SLC30A3, SLC34A3, SLC35A5, SLC35B3, SLC35C1, SLC47A2, SLC4A5, SLC51A, SLC6A2, SLF2, SLU7, SMAD2, SMAD4, SMAD5, SMARCA5, SMARCAD1, SMARCE1, SMC6, SMIM15,
SMIM18, SNAPC3, SNRNP48, SNX14, SNX16, SOCS6, SOS1, SP1, SP3, SPAST, SPECC1L, SPIN1, SPMIP4, SPOP, SPOPL, SPTB, SRA1, SREK1IP1, SRPK3, SSTR3, STAMBPL1, STEAP1, STEAP1B, STX6, STX7,
STXBP3, SULT2B1, SULT4A1, SUPT20H, SUSD3, SUV39H2, SVOP, SYNE1, SYNGR1, SYNJ2BP, SYT8, SYTL4, TAB1, TADA1, TAF5, TAPBPL, TAS2R38, TASOR, TBCCD1, TBX4, TCAIM, TCF12, TDP1, TDP2, TEC,
TEDC2, TEKT2, TFAM, TGDS, TGFBI, THAP1, THAP12, THAP5, THAP6, THSD7A, THUMPD1, THY1, TIA1, TM2D3, TMED8, TMEM106B, TMEM126B, TMEM240, TMEM242, TMEM25, TMEM267, TMEM35B, TMEM39A, TMEM63C, TMEM68,
TMEM8B, TMTC3, TMX2, TMX3, TNNT3, TOGARAM1, TOR1AIP1, TPBGL, TPRKB, TRAF1, TRAPPC6B, TRIM23, TRIM4, TRIOBP, TRMT10B, TRNAU1AP, TRNT1, TSLIG2, TSPAN14, TTC33, TTC9B, TTF1, TTLL4, TUBD1, TVP23B,
TYW3, U2SURP, UBA3, UBE2Q2, UBE2V1, UBQLN2, UBR4, UBR7, UBTD2, UBXN2A, UBXN2B, UHRF2, UNC50, UPF2, USP1, USP40, UTP14C, UTP23, VCPIP1, VIL1, VILL, VIRMA, VPS18, VPS35L, VWA7,
WDCP, WDR25, WDR38, WDR48, WNT2B, WNT7B, YIPF4, ZBED11, ZBED8, ZBTB1, ZBTB26, ZBTB34, ZBTB41, ZBTB44, ZBTB6, ZC3H11A, ZC3H13, ZC3H14, ZC3H7A, ZCCHC10, ZCCHC9, ZCWPW1, ZDHHC6, ZFAND4, ZFP1,
ZFP14, ZFP37, ZFP62, ZFP90, ZFX, ZFYVE16, ZKSCAN4, ZMIZ2, ZMYND11, ZMYND12, ZNF112, ZNF12, ZNF14, ZNF140, ZNF148, ZNF174, ZNF175, ZNF180, ZNF181, ZNF184, ZNF197, ZNF213, ZNF22, ZNF227, ZNF24,
ZNF250, ZNF260, ZNF280D, ZNF283, ZNF285, ZNF302, ZNF354A, ZNF354B, ZNF37A, ZNF397, ZNF398, ZNF420, ZNF423, ZNF45, ZNF461, ZNF470, ZNF510, ZNF512, ZNF555, ZNF568, ZNF569, ZNF570, ZNF579, ZNF597, ZNF613,
ZNF615, ZNF623, ZNF627, ZNF638, ZNF639, ZNF677, ZNF711, ZNF766, ZNF776, ZNF780A, ZNF786, ZNF790, ZNF84, ZNF845, ZNF879, ZP1, ZP4, ZSCAN12, ZSCAN21, ZSCAN26, ZSCAN29, ZXDB, ZZZ3

Transcription factor: ZNF322 (zinc finger protein 322)
